Gene list: Hepatocellular carcinoma
Species: Homo sapiens
Database: Enrichr library Jensen DISEASES
Set type: genes associated with a disease
Resource: http://diseases.jensenlab.org/

Genes (29):
GNMT MAGED4 SLC26A5 IFNL3 MAT1A MIR7-3HG CCL15-CCL14 ASGR1 TAT G6PC1 PNPLA3 MAT2A GPC3 ZNF350-AS1 GOLM1 C5 GFER TM4SF5 RGN CCL15 FAH HSA-MIR-122-5P PNMT URGCP GLUL
HBE1 CLIC4 SHC3 IQGAP2
